Sertindole
Homo sapiens, Harmonizome dataset HMDB Metabolites of Enzymes

Link: http://www.hmdb.ca/metabolites/HMDB15618
Set type: metabolite
Association: protein-metabolite associations by manual literature curation
Measurement: association by literature curation

Genes (10):
ADRA1A ADRA1B ADRA1D CYP2D6 CYP3A4 DRD2 HTR2A HTR2C HTR6 KCNH2
